OTUD5 (Homo sapiens): relations recorded in MSigDB transcription factor motif sets

OTUD5 has its expression controlled by BPTF; FOXN1; FOXO4; LEF1; PAX4; SP1.